microRNA set: NONMMUG007973
Species: Mus musculus
Database: miEAA, NPInter mature

microRNAs (6):
mmu-miR-384-3p, mmu-miR-379-5p, mmu-miR-429-3p, mmu-miR-3085-3p, mmu-miR-411-3p, mmu-miR-3064-5p
